# GOBP_ZINC_ION_IMPORT_ACROSS_PLASMA_MEMBRANE

Organism: Mus musculus
Source: MSigDB 2026.2.Mm, GO biological process

zinc ion import across plasma membrane

Members (14):
- Slc39a3 (solute carrier family 39 (zinc transporter), member 3)
- Slc39a10 (solute carrier family 39 (zinc transporter), member 10)
- Slc39a6 (solute carrier family 39 (metal ion transporter), member 6)
- Slc30a8 (solute carrier family 30 (zinc transporter), member 8)
- Slc39a5 (solute carrier family 39 (metal ion transporter), member 5)
- Slc39a2 (solute carrier family 39 (zinc transporter), member 2)
- Slc30a1 (solute carrier family 30 (zinc transporter), member 1)
- Slc39a8 (solute carrier family 39 (metal ion transporter), member 8)
- Slc39a1 (solute carrier family 39 (zinc transporter), member 1)
- Slc30a5 (solute carrier family 30 (zinc transporter), member 5)
- Slc39a11 (solute carrier family 39 (metal ion transporter), member 11)
- Slc39a4 (solute carrier family 39 (zinc transporter), member 4)
- Slc39a14 (solute carrier family 39 (zinc transporter), member 14)
- Slc39a12 (solute carrier family 39 (zinc transporter), member 12)

Exact source: GO:0071578
